Organism: Rattus norvegicus
Source: miEAA, GO Annotations indirect mature

microRNAs (1):
rno-miR-17-5p

microRNA set: positive regulation of protein glycosylation (GO:0060050)
